GOBP_L_AMINO_ACID_TRANSPORT
Mus musculus, MSigDB 2026.2.Mm, GO biological process

L-amino acid transport

Exact source: GO:0015807

Members (112):
- Slc7a8 (solute carrier family 7 (cationic amino acid transporter, y+ system), member 8)
- Kcnj8 (potassium inwardly-rectifying channel, subfamily J, member 8)
- Slc6a17 (solute carrier family 6 (neurotransmitter transporter), member 17)
- Arhgef11 (Rho guanine nucleotide exchange factor 11)
- Grm1 (glutamate receptor, metabotropic 1)
- Arg1 (arginase, liver)
- Slc47a1 (solute carrier family 47, member 1)
- Slc22a2 (solute carrier family 22 (organic cation transporter), member 2)
- Slc25a45 (solute carrier family 25, member 45)
- Slco3a1 (solute carrier organic anion transporter family, member 3a1)
- Psen1 (presenilin 1)
- Slc7a12 (solute carrier family 7 (cationic amino acid transporter, y+ system), member 12)
- Slc38a5 (solute carrier family 38, member 5)
- Abcc8 (ATP-binding cassette, sub-family C member 8)
- Slc66a1 (solute carrier family 66 member 1)
- Slc25a2 (solute carrier family 25 (mitochondrial carrier, ornithine transporter) member 2)
- Slc6a20a (solute carrier family 6 (neurotransmitter transporter), member 20A)
- Slc6a15 (solute carrier family 6 (neurotransmitter transporter), member 15)
- Slc17a8 (solute carrier family 17 (sodium-dependent inorganic phosphate cotransporter), member 8)
- Vps54 (VPS54 GARP complex subunit)
- Slc38a3 (solute carrier family 38, member 3)
- Dtnbp1 (dystrobrevin binding protein 1)
- Ntsr1 (neurotensin receptor 1)
- Ucp2 (uncoupling protein 2 (mitochondrial, proton carrier))
- Ace2 (angiotensin converting enzyme 2)
- Slc38a6 (solute carrier family 38, member 6)
- Slc7a2 (solute carrier family 7 (cationic amino acid transporter, y+ system), member 2)
- Slc1a7 (solute carrier family 1 (glutamate transporter), member 7)
- Slc7a4 (solute carrier family 7 (cationic amino acid transporter, y+ system), member 4)
- Slc7a5 (solute carrier family 7 (cationic amino acid transporter, y+ system), member 5)
- Slc38a1 (solute carrier family 38, member 1)
- Slc7a11 (solute carrier family 7 (cationic amino acid transporter, y+ system), member 11)
- Ttyh1 (tweety family member 1)
- Slc38a11 (solute carrier family 38, member 11)
- Ttyh2 (tweety family member 2)
- Slc36a2 (solute carrier family 36 (proton/amino acid symporter), member 2)
- Septin2 (septin 2)
- Slc7a9 (solute carrier family 7 (cationic amino acid transporter, y+ system), member 9)
- Slc1a5 (solute carrier family 1 (neutral amino acid transporter), member 5)
- Slc16a10 (solute carrier family 16 (monocarboxylic acid transporters), member 10)
- Slc38a8 (solute carrier family 38, member 8)
- Slc11a1 (solute carrier family 11 (proton-coupled divalent metal ion transporters), member 1)
- Slc6a14 (solute carrier family 6 (neurotransmitter transporter), member 14)
- Slc7a7 (solute carrier family 7 (cationic amino acid transporter, y+ system), member 7)
- Slc25a29 (solute carrier family 25 (mitochondrial carrier, palmitoylcarnitine transporter), member 29)
- Slc36a1 (solute carrier family 36 (proton/amino acid symporter), member 1)
- Slc17a7 (solute carrier family 17 (sodium-dependent inorganic phosphate cotransporter), member 7)
- Agt (angiotensinogen)
- Ttyh3 (tweety family member 3)
- Sfxn3 (sideroflexin 3)
- Kcnj10 (potassium inwardly-rectifying channel, subfamily J, member 10)
- Tmem44 (transmembrane protein 44)
- Ptger2 (prostaglandin E receptor 2 (subtype EP2))
- Snap25 (synaptosomal-associated protein 25)
- Slc25a13 (solute carrier family 25 (mitochondrial carrier, adenine nucleotide translocator), member 13)
- Cln8 (CLN8 transmembrane ER and ERGIC protein)
- Cln3 (CLN3 lysosomal/endosomal transmembrane protein, battenin)
- Slc15a4 (solute carrier family 15, member 4)
- Slc13a3 (solute carrier family 13 (sodium-dependent dicarboxylate transporter), member 3)
- Gnat2 (G protein subunit alpha transducin 2)
- Arl6ip5 (ADP-ribosylation factor-like 6 interacting protein 5)
- Lep (leptin)
- Stxbp1 (syntaxin binding protein 1)
- Tnf (tumor necrosis factor)
- Slc25a18 (solute carrier family 25 (mitochondrial carrier), member 18)
- Slc1a3 (solute carrier family 1 (glial high affinity glutamate transporter), member 3)
- Ptgs2 (prostaglandin-endoperoxide synthase 2)
- Slc38a4 (solute carrier family 38, member 4)
- Nf1 (neurofibromin 1)
- Mfsd12 (major facilitator superfamily domain containing 12)
- Slc38a7 (solute carrier family 38, member 7)
- Llgl2 (LLGL2 scribble cell polarity complex component)
- Slc25a22 (solute carrier family 25 (mitochondrial carrier, glutamate), member 22)
- Kmo (kynurenine 3-monooxygenase)
- Slc43a2 (solute carrier family 43, member 2)
- AU018091 (expressed sequence AU018091)
- Itgb1 (integrin beta 1 (fibronectin receptor beta))
- Nat3 (N-acetyltransferase 3)
- Per2 (period circadian clock 2)
- Slc38a9 (solute carrier family 38, member 9)
- Slc6a7 (solute carrier family 6 (neurotransmitter transporter, L-proline), member 7)
- Slc1a6 (solute carrier family 1 (high affinity aspartate/glutamate transporter), member 6)
- Slc1a1 (solute carrier family 1 (neuronal/epithelial high affinity glutamate transporter, system Xag), member 1)
- Slc25a15 (solute carrier family 25 (mitochondrial carrier ornithine transporter), member 15)
- Slc43a1 (solute carrier family 43, member 1)
- Slc3a2 (solute carrier family 3 (activators of dibasic and neutral amino acid transport), member 2)
- Epm2a (epilepsy, progressive myoclonic epilepsy, type 2 gene alpha)
- Slc38a2 (solute carrier family 38, member 2)
- Rab3gap1 (RAB3 GTPase activating protein subunit 1)
- Slc1a4 (solute carrier family 1 (glutamate/neutral amino acid transporter), member 4)
- Slc7a13 (solute carrier family 7, (cationic amino acid transporter, y+ system) member 13)
- Slc7a1 (solute carrier family 7 (cationic amino acid transporter, y+ system), member 1)
- Slc6a20b (solute carrier family 6 (neurotransmitter transporter), member 20B)
- Nfe2l1 (nuclear factor, erythroid derived 2,-like 1)
- Sfxn1 (sideroflexin 1)
- Slc7a3 (solute carrier family 7 (cationic amino acid transporter, y+ system), member 3)
- Slc36a4 (solute carrier family 36 (proton/amino acid symporter), member 4)
- Grik1 (glutamate receptor, ionotropic, kainate 1)
- Slc7a10 (solute carrier family 7 (cationic amino acid transporter, y+ system), member 10)
- Slc25a12 (solute carrier family 25 (mitochondrial carrier, Aralar), member 12)
- Arg2 (arginase type II)
- Ctns (cystinosis, nephropathic)
- Slc7a6 (solute carrier family 7 (cationic amino acid transporter, y+ system), member 6)
- Slc38a10 (solute carrier family 38, member 10)
- Pak1 (p21 (RAC1) activated kinase 1)
- Slc3a1 (solute carrier family 3, member 1)
- Slc47a2 (solute carrier family 47, member 2)
- Cltrn (collectrin, amino acid transport regulator)
- Slc1a2 (solute carrier family 1 (glial high affinity glutamate transporter), member 2)
- Slc36a3 (solute carrier family 36 (proton/amino acid symporter), member 3)
- Slc17a6 (solute carrier family 17 (sodium-dependent inorganic phosphate cotransporter), member 6)
- Arl6ip1 (ADP-ribosylation factor-like 6 interacting protein 1)
